Organism: Rattus norvegicus
Source: Alliance of Genome Resources disease annotations
Evidence codes: IEA electronic annotation

Associated genes (1):
- Ret (ret proto-oncogene): implicated via orthology, IEA based on RET (Hsa)

Further genes annotated to more specific terms (1):
- Bcl2 (BCL2, apoptosis regulator)

Disease: renal hypoplasia
A kidney disease that is characterized by abnormally small kidneys with normal morphology and reduced number of nephrons.
Identifier: DOID:0080204
Parent terms: is a kidney disease; is a Renal and Mullerian Duct Hypoplasia
Child terms with annotated genes: oligomeganephronia (1)
